# cAMP response element binding protein binding

Organism: Homo sapiens
Source: Harmonizome dataset GO Molecular Function Annotations 2023
Set type: molecular function
Association: gene-molecular function associations from curated gene annotations
Measurement: association by literature curation

Interacting selectively and non-covalently with the cAMP response element binding protein. (Gene Ontology, GO_0008140)

Genes (9):
ATF4 ATF2 CRTC1 DAPK3 DDIT3 CRTC3 CRTC2 CREM SIK1

Link: http://amigo.geneontology.org/amigo/term/GO:0008140
